phosphatidylinositol phosphate phosphatase complex
Caenorhabditis elegans, Gene Ontology annotations

A protein complex which is capable of phosphatidylinositol phosphate phosphatase activity.

Identifier: GO:1904144
Parent terms: is a phosphatase complex
Aspect: cellular component
Evidence codes: NAS non-traceable author statement

Genes annotated directly (2):
- mtm-6 (Phosphatidylinositol-3,5-bisphosphate 3-phosphatase MTMR6;phosphatidylinositol-3,5-bisphosphate 3-phosphatase): part of, NAS PMID:14565969
- mtm-9 (Myotubularin-related protein 9): part of, NAS PMID:14565969
